GOBP_SYNAPTIC_TRANSMISSION_GLYCINERGIC
Mus musculus, MSigDB 2026.2.Mm, GO biological process

synaptic transmission, glycinergic

Exact source: GO:0060012

Members (6):
- Glra1 (glycine receptor, alpha 1 subunit)
- Glrb (glycine receptor, beta subunit)
- Gpr39 (G protein-coupled receptor 39)
- Slc6a5 (solute carrier family 6 (neurotransmitter transporter, glycine), member 5)
- Slc6a9 (solute carrier family 6 (neurotransmitter transporter, glycine), member 9)
- Slc7a10 (solute carrier family 7 (cationic amino acid transporter, y+ system), member 10)
